CHL1
Homo sapiens, Harmonizome dataset CCLE Cell Line Gene Mutation Profiles

Set type: cell line
Association: gene-cell line associations by mutation of gene in cell line
Measurement: gene mutation by hybrid capture sequencing

Genes (162):
AAK1, ACACA, ADAM17, ADAM28, ADGRG4, AKAP12, AKAP9, AKT1, ALPK2, ARHGEF7, BCR, BIRC6, BRCA2, CACNB2, CD40, CDK11B, CDK14, CDKL2, CEP43, CHD1, CHD9, CIC, CLTCL1, CNBP, CNTN6,
CREB3L2, CREBBP, CSMD3, CYB5R4, DAPK3, DDR2, DNMT3B, DOCK3, DST, EGFR, EML4, EP300, EPHA5, EPHA6, EPHB6, ERBB4, ETV1, F8, FANCB, FANCI, FLI1, FLNA, FLT4, FMN2, FN1,
GAK, GCNT2, GLYAT, GRIA3, GRIN2B, GRK3, GSDME, GUCY2C, GUCY2F, HDAC2, HIF1A, HNF1A, HSP90B1, IL2, ILK, ITPR2, JAK1, KALRN, KIT, KLK7, KMT2C, KTN1, LRGUK, LRP1, LRP2,
LRP6, MAF, MAML2, MAP3K1, MAP3K14, MAPK14, MAPK3, MAPK8, MARK4, MAST2, MCM3AP-AS1, MECOM, MEN1, MET, MLLT3, MSH3, MSH6, MYO3B, NCAM1, NCKIPSD, NCOA3, NCOA4, NOTCH4, NPR1, NRBP1,
NUMA1, NUP153, NUP98, NYNRIN, OBSCN, PAX3, PAXIP1, PCM1, PDCD11, PDE4DIP, PHF3, PRKDC, PTPRC, RABEP1, RAD50, RAPGEF2, RARA, RARB, RASGRF2, RECQL4, RIF1, RPS6KA5, RPS6KL1, RPTOR, SCYL3,
SHC1, SLK, SMO, SMURF1, SOS1, SOX11, SRPK2, SRSF3, STARD3, STAT3, STK25, STK31, STKLD1, SYK, TAF1, TEC, TENM1, TFEB, TFG, TLN1, TLR3, TNFAIP3, TNFRSF1A, TNFRSF9, TP53,
TRIM33, TRIO, TRPS1, TSSK2, TTBK1, TTN, UBE3B, UHMK1, VEGFC, VPS13B, WRN, ZMYM2
